Organism: Mus musculus
Source: Rat Genome Database disease ontology annotations
Evidence codes: IAGP association of genotype and phenotype; ISO sequence orthology

Genes annotated directly (1):
- Pmfbp1 (polyamine modulated factor 1 binding protein 1): IAGP from MouseDO; ISO from OMIM; ISO from ClinVar PMID:25741868

Disease: spermatogenic failure 31
A male failure due to acephalic spermatozoa that is characterized by oligozoospermia with a high proportion of acephalic sperm that has material basis in homozygous or compound heterozygous mutation in the PMFBP1 gene on chromosome 16q22.2.
Identifier: DOID:0111922
Synonyms: SPGF31
Parent terms: is a autosomal recessive disease; is a male infertility due to acephalic spermatozoa
